GO term: natural killer cell lectin-like receptor binding
Species: Mus musculus
Database: Gene Ontology annotations
Description: Binding to a lectin-like natural killer cell receptor.
Identifier: GO:0046703
Synonyms: NK cell lectin-like receptor binding
Parent terms: is a signaling receptor binding
Aspect: molecular function
Evidence codes: IBA biological aspect of ancestor; IDA direct assay; IEA electronic annotation; IPI physical interaction; ISO sequence orthology

Genes annotated directly (13):
- Ulbp1 (UL16 binding protein 1): enables, IPI with Klrk1 (has input Klrk1) PMID:12645935; ISO
- H60b (histocompatibility 60b): enables, IPI with Klrk1 (has input Klrk1) PMID:18209064; IBA; IEA; ISO
- Clec2i (C-type lectin domain family 2, member i): enables, IDA PMID:12858173; IPI with Klrb1 (has input Klrb1) PMID:21409442; IPI with Klrb1f (has input Klrb1f) PMID:21409442; IEA
- Raet1c (retinoic acid early transcript gamma): enables, IDA PMID:10894171; IBA; ISO; IEA
- Clec2h (C-type lectin domain family 2, member h): enables, IPI with Klrb1f (has input Klrb1f) PMID:21409442
- Raet1a (retinoic acid early transcript 1, alpha): enables, IDA PMID:10894171; IBA; ISO; IEA
- Raet1e (retinoic acid early transcript 1E): enables, IDA PMID:11567106; IPI with Klrk1 (has input Klrk1) PMID:11567106; IBA; ISO; 1 more
- Raet1d (retinoic acid early transcript delta): enables, IDA PMID:10894171; IBA; ISO; IEA
- H60c (histocompatibility 60c): enables, IPI with Klrk1 (has input Klrk1) PMID:18209064; IBA; IEA
- Clec2f (C-type lectin domain family 2, member f): enables, IEA
- Clec2g (C-type lectin domain family 2, member g): enables, IPI with Klrb1 (has input Klrb1) PMID:21409442; IPI with Klrb1f (has input Klrb1f) PMID:21409442; IEA
- Raet1b (retinoic acid early transcript beta): enables, IDA PMID:10894171; IBA; ISO; IEA
- Clec2d (C-type lectin domain family 2, member d): enables, IDA PMID:12858173; IEA

Genes annotated directly: enables, ISO (14):
H2-Q10, H2-Q2, H2-T23, Mill1, H2-Q4, Ptpn6, H2-D1, H2-Q1, H2-Q8, H2-Q7, Mill2, H2-Q6, H2-K1, H2-L
